# metallocarboxypeptidase activity

Organism: Canis lupus familiaris
Source: Gene Ontology annotations
Aspect: molecular function
Evidence codes: IBA biological aspect of ancestor; IEA electronic annotation; ISS sequence or structural similarity

Catalysis of the hydrolysis of a single C-terminal amino acid residue from a polypeptide chain by a mechanism in which water acts as a nucleophile, one or two metal ions hold the water molecule in place, and charged amino acid side chains are ligands for the metal ions.

Genes annotated directly (1):
- CPB1 (carboxypeptidase B1): enables, IEA; ISS; IBA

Genes annotated directly: enables, IEA; IBA (15):
CPB2, CPA6, CPO, CPZ, CPD, AGTPBP1, AGBL2, CPA4, AGBL1, CPM, CPA1, CPA3, CPA5, AGBL5, CPN1

Genes annotated directly: enables, IEA (13):
ACE, ACE2, AGBL3, BEND5, CPA2, CPE, CPXM1, CPXM2, FOLH1B, MATCAP1, NAALAD2, PRCP, VASH1

Shown not to apply (1):
- AEBP1 (AE binding protein 1): enables, IBA

Identifier: GO:0004181
Parent terms: is a carboxypeptidase activity; is a metalloexopeptidase activity
Child terms with annotated genes: tubulin-tyrosine carboxypeptidase activity (1)
